Disease: right atrial isomerism
Species: Mus musculus
Database: Rat Genome Database disease ontology annotations
Description: A visceral heterotaxy that is characterized by complete atrioventricular septal defect with a common atrium and univentricular AV connection, total anomalous pulmonary drainage, and transposition or malposition of the great arteries and that has material basis in homozygous mutation in the GDF1 gene on chromosome 19p12.
Identifier: DOID:0060856
Synonyms: Ivemark syndrome; right atrial isomerisms; right atrial isomerism with asplenia
Parent terms: is a visceral heterotaxy; is a autosomal recessive disease
Evidence codes: IAGP association of genotype and phenotype; ISO sequence orthology

Genes annotated directly (4):
- Acvr2b (activin receptor IIB): IAGP from MouseDO
- Cfc1 (cryptic, EGF-CFC family member 1): IAGP from MouseDO
- Dnah11 (dynein, axonemal, heavy chain 11): ISO from ClinVar PMID:24033266
- Gdf1 (growth differentiation factor 1): ISO from OMIM
